# phosphatidylinositol metabolic process

Organism: Aspergillus nidulans FGSC A4
Source: Gene Ontology annotations
Aspect: biological process
Evidence codes: IEA electronic annotation

The chemical reactions and pathways involving phosphatidylinositol, any glycophospholipid in which a sn-glycerol 3-phosphate residue is esterified to the 1-hydroxyl group of 1D-myo-inositol.

Genes annotated directly: involved in, IEA (9):
- ANIA_06367 (phosphatidylinositol phosphate kinase family protein)
- ANIA_08053 (putative inositol polyphosphate phosphatase)
- ANIA_08288 (SacI domain and endonuclease/exonuclease/phosphatase family protein)
- ANIA_11023 (putative inositol 5-phosphatase)
- cds1 (phosphatidate cytidylyltransferase)
- ANIA_00392 (endonuclease/exonuclease/phosphatase family protein)
- ANIA_02766 (1-phosphatidylinositol-4-phosphate 5-kinase)
- ANIA_07745 (phosphatase family protein)
- ANIA_05211 (1-phosphatidylinositol-3-phosphate 5-kinase FAB1)

Further genes annotated to more specific terms (8):
AN1769 ANIA_00913 ANIA_07314 qutG ANIA_00925 ANIA_11126 ANIA_03841 ANIA_10682

Identifier: GO:0046488
Synonyms: phosphatidylinositol metabolism; phosphoinositide metabolic process; phosphoinositide metabolism; PtdIns metabolic process; PtdIns metabolism
Parent terms: is a glycerophospholipid metabolic process
Child terms with annotated genes: phosphatidylinositol biosynthetic process (2); phosphatidylinositol acyl-chain remodeling (1); phosphatidylinositol dephosphorylation (10)
